Organism: Macaca mulatta
Source: Gene Ontology annotations
Aspect: cellular component
Evidence codes: IEA electronic annotation

Genes annotated directly: part of, IEA (4):
IL15, IL15RA, IL2RB, IL2RG

GO term: interleukin-15 receptor complex
A protein complex that binds interleukin-15 (IL-15) and that consists of, at a minimum, an interleukin, an alpha, beta and gamma chain as well as optional additional kinase subunits. The alpha chain is unique to binds IL-15 while it shares the beta chain with the IL-2 receptor and the cytokine receptor common gamma chain with multiple interleukin receptors.
Identifier: GO:1905543
Synonyms: IL-15 receptor complex; IL-15-receptor complex; IL15 receptor complex; IL15-receptor complex; interleukin-15-receptor complex
Parent terms: is a signaling receptor complex
